# P-type calcium transporter activity involved in regulation of presynaptic cytosolic calcium ion concentration

Organism: Canis lupus familiaris
Source: Gene Ontology annotations
Aspect: molecular function
Evidence codes: IEA electronic annotation

A calcium-transporting P-type ATPase activity involved in regulation of presynaptic cytosolic calcium ion concentration.

Genes annotated directly (1):
- ATP2B3 (ATPase plasma membrane Ca2+ transporting 3): enables, IEA

Identifier: GO:1905056
Synonyms: ATP phosphohydrolase (Ca2+-transporting) involved in regulation of presynaptic cytosolic calcium ion concentration; ATPase-coupled calcium ion transmembrane transporter activity involved in regulation of presynaptic cytosolic calcium levels; Ca(2+)-transporting ATPase activity involved in regulation of presynaptic cytosolic calcium ion concentration; Ca2+-pumping ATPase activity involved in regulation of presynaptic cytosolic calcium ion concentration; Ca2+-transporting ATPase activity involved in regulation of presynaptic cytosolic calcium ion concentration; calcium transporting ATPase activity involved in regulation of presynaptic cytosolic calcium ion concentration
Parent terms: is a P-type calcium transporter activity
